Organism: Homo sapiens
Source: Harmonizome

ell-eaf complex: EAF1, EAF2
  A heterodimeric protein complex that acts as an RNA polymerase II elongation factor; the complex is conserved from yeast to humans, and is present in S. pombe, but absent from S. cerevisiae. (Gene Ontology, GO_0032783)
pre-replicative complex: CDC45
  A protein-DNA complex that forms at the origin of replication during the initial step of DNA replication and allows the origin to become competent, or 'licensed', for replication. (Gene Ontology, GO_0036387)
angiogenin-pri complex: ANG, RNH1
  A stable heterodimer of angiogenin and placental ribonuclease inhibitor; interaction between angiogenin and PRI prevents angiogenin binding to its receptor to stimulate angiogenesis. (Gene Ontology, GO_0032311)
ercc4-ercc1 complex: SLX4
  A heterodimeric nucleotide-excision repair complex that has endonuclease activity specific for bubble structures characteristic of certain DNA lesions. The subunits are known as XPF/ERCC4 and ERCC1 in mammals, and Rad1p and Rad10p in S. cerevisiae. (Gene Ontology, GO_0070522)
caf-1 complex: CHAF1A, CHAF1B, RBBP4
  A conserved heterotrimeric protein complex that promotes histone H3 and H4 deposition onto newly synthesized DNA during replication or DNA repair; specifically facilitates replication-dependent nucleosome assembly with the major histone H3 (H3.1). In many species the CAF-1 subunits are designated p150, p60, and p48. (Gene Ontology, GO_0033186)
arc complex: DICER1
  A ribonucleoprotein complex that contains members of the Argonaute family of proteins, additional protein subunits, and duplex siRNA; required for heterochromatin assembly and siRNA generation. Possibly involved in the conversion of ds siRNA to ss siRNA. (Gene Ontology, GO_0033167)
autosome: MAEL, SIN3B
  Any chromosome other than a sex chromosome. (Gene Ontology, GO_0030849)
mcm8-mcm9 complex: MCM8, MCM9
  A hexameric protein complex composed of MCM8 and MCM9 and involved in homologous recombination repair following DNA interstrand cross-links. (Gene Ontology, GO_0097362)
rhabdomere: MERTK
  The specialized microvilli-containing organelle on the apical surfaces of a photoreceptor cell containing the visual pigment rhodopsin and most of the proteins involved in phototransduction. (Gene Ontology, GO_0016028)
x chromosome: CDK2, MACROH2A1, MACROH2A2, H2AZ1, SIN3B, SMCHD1
  The sex chromosome present in both sexes of species in which the male is the heterogametic sex. Two copies of the X chromosome are present in each somatic cell of females and one copy is present in males. (Gene Ontology, GO_0000805)
g-protein coupled receptor dimeric complex: GABBR1, GABBR2, GRM1
  A protein complex that contains two G-protein coupled receptors. (Gene Ontology, GO_0038037)
inner mucus layer: MUC2
  The inner of two mucus layers secreted by epithelial cells in the colon; the inner mucus layer is firmly attached to the epithelium, is densely packed with a compact stratified appearance and is devoid of bacteria. (Gene Ontology, GO_0070702)
maml1-rbp-jkappa- icn1 complex: MAML1, NOTCH1, RBPJ
  A protein complex that consists of the intracellular domain of Notch1 (ICN1), the DNA-binding transcription factor RBP-Jkappa, and the transcriptional coactivator Mastermind-like-1 (MAML1); the complex is involved in transcriptional activation in response to Notch-mediated signaling. (Gene Ontology, GO_0002193)
parkin-fbxw7-cul1 ubiquitin ligase complex: CUL1, FBXW7, PRKN
  A ubiquitin ligase complex containing Parkin (PARK2), the F-box protein FBXW7 (also called SEL-10) and a cullin from the Cul1 subfamily; substrate specificity is conferred by the F-box protein. (Gene Ontology, GO_1990452)
plus-end kinesin complex: KIF15, KIF3B
  Any complex that includes a dimer of molecules from the kinesin superfamily and any associated proteins, and moves towards the plus end of a microtubule. (Gene Ontology, GO_0005873)
chop-atf4 complex: ATF4, DDIT3
viral capsid: NCR3LG1
  The protein coat that surrounds the infective nucleic acid in some virus particles. It comprises numerous regularly arranged subunits, or capsomeres. (Gene Ontology, GO_0019028)
glomerular endothelium fenestra: CD34
  A large plasma membrane-lined circular pore that perforates the flattened glomerular endothelium and, unlike those of other fenestrated capillaries, is not spanned by diaphragms; the density and size of glomerular fenestrae account, at least in part, for the high permeability of the glomerular capillary wall to water and small solutes. (Gene Ontology, GO_0036053)
condensin core heterodimer: NCAPD2
  The core heterodimer of a condensin complex, a multisubunit protein complex that plays a central role in chromosome condensation. (Gene Ontology, GO_0000797)
h zone: DST
  A relatively pale zone traversing the center of the A band of a sarcomere, visible in relaxed muscle fibers; consists of the central portion of thick (myosin) filaments that are not overlapped by thin (actin) filaments. (Gene Ontology, GO_0031673)
sorting endosome: KDR, NRP1, PTPN1
  A multivesicular body surrounded by and connected with multiple tubular compartments with associated vesicles. (Gene Ontology, GO_0097443)
intrinsic component of nuclear outer membrane: SYNE4
  The component of the nuclear outer membrane consisting of the gene products that have some covalently attached part (e.g. peptide sequence or GPI anchor) which spans or is embedded in one or both leaflets of the membrane. (Gene Ontology, GO_0031308)
mucin granule: VAMP8
  A secretory granule that contains mucin. (Gene Ontology, GO_0098594)
haptoglobin-hemoglobin complex: HBB, HP
  A protein complex formed by the stable binding of a haptoglobin to hemoglobin. (Gene Ontology, GO_0031838)
torc1 complex: AKT1S1, LARP1, MTOR, RPTOR, TELO2, TTI1
  A protein complex that contains at least TOR (target of rapamycin) and Raptor (regulatory-associated protein of TOR), or orthologs of, in complex with other signaling components. Mediates the phosphorylation and activation of S6K. In Saccharomyces, the complex contains Kog1p, Lst8p, Tco89p, and either Tor1p or Tor2p. (Gene Ontology, GO_0031931)
interleukin-12 complex: IL12A, IL12B
  A protein complex that is composed of an interleukin-12 alpha (p35, product of the IL12A gene) and an interleukin-12 beta subunit (p40, product of the IL12B gene) and is secreted into the extracellular space. (Gene Ontology, GO_0043514)
early phagosome: SNX3, SYK, TLR7, TLR9, UNC93B1
  A membrane-bounded intracellular vesicle as initially formed upon the ingestion of particulate material by phagocytosis. (Gene Ontology, GO_0032009)
symmetric synapse: ARFGEF2
  A type of synapse occurring primarily on dendrite shafts and neuronal cell bodies. Symmetric synapses involve axons containing clusters of predominantly flattened or elongated vesicles and do not contain a prominent postsynaptic density. (Gene Ontology, GO_0032280)
endolysosome lumen: CTSB, CTSK, CTSL, CTSS
  The volume enclosed by the membrane of an endolysosome. An endolysosome is a transient hybrid organelle formed by fusion of a late endosome with a lysosome. (Gene Ontology, GO_0036021)
extrinsic component of mitochondrial outer membrane: SARM1, SOX10
  The component of a mitochondrial outer membrane consisting of gene products and protein complexes that are loosely bound to one of its surfaces, but not integrated into the hydrophobic region. (Gene Ontology, GO_0031315)

Collection: GO Cellular Component Annotations 2015
